GO term: regulation of cellular response to osmotic stress
Species: Macaca mulatta
Database: Gene Ontology annotations
Description: Any process that modulates the frequency, rate or extent of the cellular response to osmotic stress.
Identifier: GO:0106049
Parent terms: is a regulation of response to osmotic stress; is a regulation of cellular response to stress
Regulates: regulates cellular response to osmotic stress
Child terms with annotated genes: regulation of cellular hyperosmotic salinity response (4); regulation of intrinsic apoptotic signaling pathway in response to osmotic stress (3)
Aspect: biological process
Evidence codes: IEA electronic annotation

Genes annotated directly (1):
- CLN3 (CLN3 lysosomal/endosomal transmembrane protein, battenin): involved in, IEA

Further genes annotated to more specific terms (7):
- EFHD1 (EF-hand domain family member D1)
- EPO (erythropoietin)
- LETM1 (leucine zipper and EF-hand containing transmembrane protein 1)
- MICU1 (mitochondrial calcium uptake 1)
- PTGS2 (prostaglandin-endoperoxide synthase 2)
- SLC25A23 (solute carrier family 25 member 23)
- YBX3 (Y-box binding protein 3)
